Organism: Drosophila melanogaster
Source: Gene Ontology annotations
Aspect: biological process
Evidence codes: IBA biological aspect of ancestor; IEA electronic annotation; IMP mutant phenotype; ISS sequence or structural similarity

Genes annotated directly (18):
- Adat1 (Adenosine deaminase, tRNA-specific 1): involved in, IMP PMID:10629039
- Archease (archease): involved in, IMP PMID:31032518; IEA
- Ddx1 (Dead-box-1): involved in, IMP PMID:31032518
- La (La autoantigen-like): involved in, IBA
- Mt2 (Methyltransferase 2): involved in, IBA
- PheRS-m (Phenylalanyl-tRNA synthetase, mitochondrial): involved in, ISS
- Pop4 (POP4 ribonuclease P/MRP subunit): involved in, IEA; ISS
- Pop5 (POP5 ribonuclease P/MRP subunit): involved in, ISS; IBA; IEA
- Rpp20 (Ribonuclease P protein subunit p20): involved in, ISS; IBA
- Rpp21 (Ribonuclease P/MRP subunit p21): involved in, IBA
- Rpp30 (RNaseP protein p30): involved in, IMP PMID:26471728; IEA; IBA
- RtcB (RtcB RNA ligase): involved in, IMP PMID:31032518
- THG (tRNA-histidine guanylyltransferase): involved in, ISS; IEA
- Trm1: involved in, IEA; IBA
- Tsen15: involved in, IMP PMID:31032518
- Tsen2: involved in, IMP PMID:31032518; IBA
- Tsen34: involved in, IMP PMID:31032518
- Tsen54: involved in, IMP PMID:31032518

Genes annotated directly: involved in, IEA (18):
- Rpp14b (Ribonuclease P/MRP subunit p14 b)
- CG1074 (uncharacterized protein)
- Trm7-34
- RNaseP:RNA (Ribonuclease P RNA)
- CG31381 (uncharacterized protein)
- mldr (mulder)
- Ctu1 (Cytosolic thiouridylase subunit 1)
- Trm7-32
- RNaseZ (Ribonuclease Z)
- Dus1 (Dihydrouridine synthase 1)
- Dus3 (Dihydrouridine synthase 3)
- Dus4 (Dihydrouridine synthase 4)
- CG3021 (uncharacterized protein)
- CG18048 (uncharacterized protein)
- rswl (roswell)
- Dus2 (Dihydrouridine synthase 2)
- CG4610 (uncharacterized protein)
- Rpp14a (Ribonuclease P/MRP subunit p14 a)

Further genes annotated to more specific terms (63):
Elp4, CG18596, CG6550, CG11109, Elp3, CG4045, THADA, CG1750, cbc, l(1)G0020, Tcs4, Elp6, Elp2, CG34195, wuho, CG3368, CG33172, CG5292, CG3045, AlkB, Tgt, Trmt61, CG18528, CG2006, CG12822,
scu, Pus10, CG15014, CG31249, Dph3, CG6345, Trmt6, Uba4, Nsun2, CG15914, Elp1, CG8097, Tcs3, fid, Nfs1, CG17807, CG7849, Pus7, CG14618, CG2100, Tcs1, Pus1, CG3587, CG4611, CG34140,
CG3434, CG9386, Ctu2, Pop1, Dtwd2, Elp5, Urm1, SecS, Rpp25, CG9752, Tpt, CG32281, Mettl2

GO term: tRNA processing
The process in which a pre-tRNA molecule is converted to a mature tRNA, ready for addition of an aminoacyl group.
Identifier: GO:0008033
Synonyms: tRNA maturation
Parent terms: is a RNA processing; is a tRNA metabolic process
Child terms with annotated genes: tRNA splicing, via endonucleolytic cleavage and ligation (10); tRNA modification (71); tRNA 3'-end processing (3); mitochondrial tRNA processing (15); tRNA 5'-end processing (14)
